# ABalapapapa

Organism: Caenorhabditis elegans
Source: Alliance of Genome Resources curated wild-type expression

embryonic cell

Genes expressed here (2):
- egl-18 (Putative transcription factor egl-18): (Nematoda Life Stage, in situ reporter) PMID:11532911
- elt-6 (Transcription factor elt-6): (Nematoda Life Stage, in situ reporter) PMID:11532911

Identifier: WBbt:0006575
Parent terms: is a embryonic cell
